HOXA2 (homeobox A2)
Homo sapiens, ChEA3 tissue library, skin

Content: genes co-expressed with the factor in samples of this tissue

Co-expressed genes (300):
REEP1, PHYHIPL, ADAM3B, HNRNPA0, SRSF2, PCDHB10, NMU, TMPRSS11GP, ANO1, LRIT2, SOX21, ARGLU1, HNRNPA3, RP11-569G9.7, H3-3A, CLDN8, UNC5CL, CCDC152, ID4, AUTS2, PCDHB4, HEXIM1, ZRANB2, RTN1, GATM,
OTUD1, OR7E28P, DYNC1LI2, RP11-35D5.4, AXIN2, TFAP2A, CDX4, YTHDC1, ITPRID2, NHLH2, SIAH1, CTD-2104P17.1, PPP4R3A, ARHGEF35, HIPK1, PHF10, ZPR1, ETV3, TRA2A, TSPAN13, NAP1L2, KLRF2, PDCD4, XK, NPY1R,
GGCX, OTUD7A, KIF21A, PSG2, RPS3AP35, SMNDC1, PLEKHF2, BTC, ZNF273, RP11-511I11.2, YTHDF2, SPIN4, KLF5, VANGL2, C11orf71, CD9, SFPQ, UBP1, RERGL, CLINT1, MRFAP1L1, CDKN1B, BCL11B, DLG5, SPRY1,
ZBTB18, HP1BP3, RPL36AP43, HNRNPD, RAB14, ANGPTL5, CREBZF, GCH1, FOXQ1, SLC22A5, CH507-9B2.9, RAB6A, TMEM100, PANK1, WIF1, GRIP1, KDM2B, CNTD1, TET3, DYNLT2, RPS4XP22, PCMTD1, SORD, NPTN, ZNF711,
CPEB3, NMNAT3, CIRBP, HNRNPH3, TOB2, DBX1, LENG9, PARD6B, H3-3B, FSCN3, MAFB, RP11-278C7.2, HNRNPA1P33, MKRN1, ZBTB6, AADACL2, KL, MTHFD2L, SPAG16, GIPC2, SRRM1, CLDN16, MAP4K5, USP6, TANC1,
CCL15-CCL14, ZBTB39, YTHDF1, GLE1, MAF, BTBD16, TUSC1, ZNF418, TRA2B, LRRC1, CAPZA3, RP11-468E2.2, LSM14A, RPRD1B, MTND6P18, MYRFL, PREPL, WNT16, MBTD1, TDRD10, SLC28A3, FRMD4A, KMT2E, GRHL2, ANKRD62P1,
VWC2L, HNRNPK, RUNDC3B, HNRNPR, POLR2M, PCDHB14, CTD-2287O16.1, LDLRAD3, AC109829.1, RP11-511I11.1, PDCL2, RNF149, RALA, ANKRD46, CD1A, DMRTC1B, TSPAN8, FBXW7, HOXA9, GLTP, EIF5, TRIT1, ARL6IP6, HAL, RAB1A,
PCF11, HMGCLL1, TMEM200C, BMP7, MPP7, OARD1, RP11-203I16.7, KHDC4, CD1E, MTATP6P26, SS18L1, PRRC1, ALG13, TMEM255A, FZD10, RALYL, RCCD1, MEAF6, TFAP2C, P2RY1, RP11-635N19.2, HESX1, SERPINB13, MAT2B, AC025335.1,
RABL2A, CLIP4, UBE2E2, PABPC4L, CUL4A, ITM2B, TUFT1, TTC32, NDUFA5, TARDBP, RMND5A, AL928654.7, CPEB2, NDFIP2, FEM1B, NAB1, ALKAL2, TNFRSF13C, MYLK4, P2RY14, SMG7, AP1AR, GS1-304P7.1, KLRA1P, CSTA,
RIOX2, SMIM13, YTHDC2, SPINT3, PAQR3, ZNF302, CA13, LUC7L3, SH3BP2, RP11-452N17.1, VPS36, ITM2A, MEX3B, CLEC2A, HNRNPH1, TAF4, GJA1, BPIFC, KCNJ1, RAD23B, ZBTB43, CTD-2290C23.1, COIL, GLCCI1, CLDN23,
CLCN3, CDC37L1, MIER3, MTND5P26, MSX1, DYNLL2, ZC2HC1A, IKZF5, PPP1R2, S1PR3, GAS1, RARRES2P11, NUDT4, FAM135A, PROM2, MYO6, CX3CR1, PPP1R14C, NEUROD4, CLPX, EGR3, GPR31, MMD, RP11-641D5.1, CNTNAP3B,
VBP1, ZNF548, CPE, TMEM9B, RAB40B, GPAT3, CNOT6, ZDHHC23, KLHDC2, FGF23, LCE5A, IL22RA2, PERP, YPEL2, HOXA3, CHODL, GPBP1L1, IRF2BPL, STK24, UBE4B, SLC49A4, EGLN1, CHPT1, LRATD1, SINHCAFP3
